Organism: Homo sapiens
Source: miEAA, miRWalk GO mature

microRNAs (102):
- hsa-let-7a-5p
- hsa-let-7b-5p
- hsa-let-7c-5p
- hsa-let-7d-5p
- hsa-miR-1-3p
- hsa-miR-10a-5p
- hsa-miR-122-5p
- hsa-miR-1229-3p
- hsa-miR-124-3p
- hsa-miR-1256
- hsa-miR-125a-5p
- hsa-miR-126-3p
- hsa-miR-126-5p
- hsa-miR-1301-3p
- hsa-miR-132-3p
- hsa-miR-141-3p
- hsa-miR-145-5p
- hsa-miR-148b-3p
- hsa-miR-149-5p
- hsa-miR-155-5p
- hsa-miR-15b-5p
- hsa-miR-16-5p
- hsa-miR-17-3p
- hsa-miR-17-5p
- hsa-miR-182-5p
- hsa-miR-183-5p
- hsa-miR-185-5p
- hsa-miR-186-5p
- hsa-miR-18a-5p
- hsa-miR-192-5p
- hsa-miR-193b-3p
- hsa-miR-196b-5p
- hsa-miR-19a-3p
- hsa-miR-19b-1-5p
- hsa-miR-19b-3p
- hsa-miR-200a-3p
- hsa-miR-200b-3p
- hsa-miR-200c-3p
- hsa-miR-205-5p
- hsa-miR-20a-5p
- hsa-miR-21-5p
- hsa-miR-215-5p
- hsa-miR-218-5p
- hsa-miR-221-3p
- hsa-miR-222-3p
- hsa-miR-23a-3p
- hsa-miR-23b-3p
- hsa-miR-25-3p
- hsa-miR-26a-5p
- hsa-miR-26b-5p
- hsa-miR-27a-3p
- hsa-miR-296-3p
- hsa-miR-29a-3p
- hsa-miR-29b-3p
- hsa-miR-29c-3p
- hsa-miR-30a-3p
- hsa-miR-30a-5p
- hsa-mir-31
- hsa-miR-31-5p
- hsa-miR-32-5p
- hsa-miR-320a-3p
- hsa-miR-324-3p
- hsa-miR-324-5p
- hsa-miR-326
- hsa-miR-331-3p
- hsa-miR-335-5p
- hsa-miR-339-5p
- hsa-miR-33a-5p
- hsa-miR-34a-5p
- hsa-miR-373-3p
- hsa-miR-375-3p
- hsa-miR-378a-3p
- hsa-miR-378a-5p
- hsa-miR-423-3p
- hsa-miR-423-5p
- hsa-miR-424-5p
- hsa-miR-425-5p
- hsa-miR-429
- hsa-miR-455-3p
- hsa-miR-484
- hsa-miR-500a-3p
- hsa-miR-519c-3p
- hsa-miR-519d-3p
- hsa-miR-542-3p
- hsa-miR-615-3p
- hsa-miR-625-5p
- hsa-miR-652-3p
- hsa-miR-7-5p
- hsa-miR-744-5p
- hsa-miR-760
- hsa-miR-769-5p
- hsa-miR-877-3p
- hsa-miR-9-3p
- hsa-miR-9-5p
- hsa-miR-92a-3p
- hsa-miR-92b-3p
- hsa-miR-93-3p
- hsa-miR-93-5p
- hsa-miR-935
- hsa-miR-96-5p
- hsa-miR-98-5p
- hsa-miR-99b-3p

microRNA set: GO0005178 integrin binding
